# sudden cardiac failure, alcohol-induced

Organism: Homo sapiens
Source: GenCC gene-disease validity submissions

Genes (1):
- PPA2 (inorganic pyrophosphatase 2): strong (autosomal recessive, PanelApp Australia) PMID:27523598 PMID:34400813

Identifier: MONDO:0014974
